Peptide GPCRs
Homo sapiens, miEAA, miRPathDB WikiPathways mature

microRNAs (6):
- hsa-miR-133b
- hsa-miR-4293
- hsa-miR-3927-5p
- hsa-miR-7157-3p
- hsa-miR-6737-3p
- hsa-miR-5008-3p
